Gene set: hsa-miR-4497
Species: Homo sapiens
Database: Harmonizome dataset TargetScan Predicted Conserved microRNA Targets
Link: http://www.targetscan.org/cgi-bin/targetscan/vert_70/targetscan.cgi?mirg=hsa-miR-4497
Set type: microRNA
Association: target gene-microRNA associations predicted using conserved miRNA seed sequences
Measurement: association by computational motif search

Genes (12):
- ISOC2 (isochorismatase domain containing 2)
- AGBL4 (AGBL carboxypeptidase 4)
- CCM2L (CCM2 like scaffold protein)
- NRXN2 (neurexin 2)
- CXCR5 (C-X-C motif chemokine receptor 5)
- TAF6L (TATA-box binding protein associated factor 6 like)
- RCC2 (regulator of chromosome condensation 2)
- BMP8A (bone morphogenetic protein 8a)
- HTT (huntingtin)
- ESPN (espin)
- SP1 (Sp1 transcription factor)
- WASF2 (WASP family member 2)
